# CHD7 K562 hg19

Organism: Homo sapiens
Source: Enrichr library ENCODE TF ChIP-seq 2015
Set type: target genes near binding peaks of a transcription factor in ChIP experiments
Resource: http://genome.ucsc.edu/ENCODE/downloads.html

Genes (2000):
AAAS, AAR2, AARS1, AARS2, ABCA15P, ABCC4, ABCC5, ABHD13, ABHD16B, ABHD18, ABI1, ABT1, ABTB1, ABTB3, ACAD9, ACBD5, ACCS, ACOT13, ACOT7, ACOT8, ACOX1, ACP1, ACP2, ACTL6A, ACTR2,
ACTR6, ADAMTS6, ADAT2, ADPGK, ADTRP, AFF4, AFG1L, AFTPH, AGBL2, AGO3, AIG1, AIMP2, AIRIM, AK3, AKAP9, AKR1A1, ALDH6A1, ALG10, ALG14, ALG2, ALG5, ALG8, ALKBH4, AMACR, AMZ2P1,
ANAPC1, ANAPC10, ANAPC13, ANGEL2, ANKH, ANKHD1, ANKHD1-EIF4EBP3, ANKRA2, ANKRD13C, ANKRD13C-DT, ANKRD18DP, ANKRD26, ANKRD31, ANKRD40, ANKRD42, ANKRD46, ANKRD49, ANXA5, ANXA6, AOPEP, AP1G1, AP1M1, AP1S2, AP4B1, AP5S1,
APEX1, APOO, APTX, AQR, AREL1, ARF4, ARFRP1, ARG2, ARHGAP1, ARHGAP22, ARIH1, ARL1, ARL14EP, ARL5B, ARL6IP1, ARMC5, ARPC1A, ARPC3, ARPC5, ARPP19, ARRDC3, ARSA, ARSK, ART5, ASAH2B,
ASB8, ASCC3, ASF1A, ASH2L, ASNSD1, ASXL1, ATAD2B, ATF1, ATF2, ATF6, ATF7, ATF7IP2, ATG16L1, ATG4C, ATG5, ATG7, ATL3, ATM, ATOX1, ATP23, ATP2B4, ATP5IF1, ATP5MC1, ATP5MF, ATP5MF-PTCD1,
ATP5MK, ATP5PD, ATP5PO, ATP6V1C1, ATP6V1F, ATP6V1G1, ATP6V1G2, ATR, ATRN, ATRX, ATXN2, B3GAT3, BACC1, BAG4, BAGE, BAGE2, BAGE3, BAGE4, BAGE5, BATF2, BBS1, BBS10, BBS12, BBS5, BCAP29,
BCAS2, BCAS3, BCDIN3D, BCL2L1, BCL2L13, BCL6, BFAR, BICDL3P, BICRA, BLOC1S3, BLOC1S6, BLZF1, BNIP1, BOD1L1, BORCS8, BORCS8-MEF2B, BPNT1, BRAP, BRCA2, BRF2, BRIP1, BRMS1, BTBD17, BTD, BTF3,
BTF3L4, BUD31, C10orf88, C11ORF48, C11orf65, C11orf71, C12orf57, C15orf40, C15orf61, C16orf46, C17orf75, C18ORF21, C19orf25, C19orf47, C19orf48P, C1D, C1GALT1C1, C1orf116, C1orf50, C2CD5, C2orf15, C2orf68, C4orf46, C5orf34, CA5B,
CAB39L, CACTIN, CACYBP, CAGE1, CALB1, CALR3, CAMLG, CANT1, CAPNS1, CAPRIN1, CASP2, CASP6, CASP8AP2, CATSPERD, CATSPERG, CBLL1, CBX1, CBX5, CC2D1B, CCAR1, CCAR2, CCDC102A, CCDC124, CCDC127, CCDC137,
CCDC138, CCDC15, CCDC163, CCDC180, CCDC183, CCDC43, CCDC7, CCDC77, CCDC82, CCDC85B, CCDC86, CCDC87, CCDC90B, CCDC97, CCNC, CCNDBP1, CCNK, CCS, CCT3, CCT4, CD164, CD2BP2, CDC16, CDC26, CDC27,
CDC37, CDC37L1, CDC42, CDC50A, CDC73, CDCA7, CDCA8, CDIN1, CDK12, CDK5RAP1, CDK5RAP3, CDK6, CDK7, CDKAL1, CDKN2AIP, CEBPZ, CENATAC, CENPA, CENPL, CENPQ, CEP162, CEP170, CEP290, CEP295, CEP350,
CEP44, CEP57, CEP78, CEP83, CETN3, CFAP298, CFAP410, CFAP418, CFAP69, CFAP97, CHAC2, CHCHD3, CHD2, CHEK2, CHERP, CHMP4C, CHST5, CHTOP, CIAO2A, CIDEA, CILK1, CIPC, CIRSR, CITED2, CKLF,
CKLF-CMTM1, CLCN3, CLDN23, CLEC11A, CLK2, CLNS1A, CLP1, CLPB, CLSPN, CLTC, CLYBL, CMC1, CMTM6, CMTR1, CNBP, CNEP1R1, CNOT2, CNOT8, CNPY4, CNTNAP2, COA7, COCH, COG2, COG8, COIL,
COMMD2, COP1, COPB1, COPB2, COPS2, COPS4, COPS6, COPS7B, COQ10A, COQ3, COX18, COX6A1, COX7C, COXFA4L2, CPA1, CPAP, CPSF1, CPSF7, CRACR2B, CRBN, CRCP, CREB1, CRLS1, CROCCP2, CSNK1G1,
CSPP1, CSTF2, CSTF2T, CSTPP1, CTCF, CTDSP1, CTNNB1, CTR9, CTU1, CTU2, CUEDC2, CUL2, CUL4A, CWC25, CYB561D2, CYB5R1, CYB5R4, CYP2R1, CYP4V2, CYRIB, DAAM1, DAB1, DARS1, DARS2, DBF4,
DCAF10, DCAF12, DCAF17, DCAF4, DCAF7, DCAF8, DCAKD, DCDC1, DCDC2B, DCLRE1B, DCP1A, DCPH1, DCTN5, DDA1, DDHD2, DDX18, DDX19A, DDX39A, DDX41, DDX42, DDX46, DDX5, DDX51, DDX55, DECR2,
DELE1, DENR, DEPDC1, DEPDC1B, DEPDC4, DESI2, DFFA, DGUOK, DHDDS, DHRS12, DHX34, DHX40, DHX57, DHX8, DHX9, DIAPH3, DIMT1, DIP2B, DIS3L, DISP3, DKC1, DKKL1, DLEU1, DMAP1, DMTF1,
DNAAF10, DNAAF11, DNAAF5, DNAH14, DNAH3, DNAJA1, DNAJA2, DNAJB2, DNAJB4, DNAJB9, DNAJC10, DNAJC16, DNAJC2, DNAJC24, DNAJC27, DNAJC27-AS1, DNAJC28, DNAJC9, DNAJC9-AS1, DNASE1L1, DNMT1, DNMT3A, DOCK8, DORIP1, DPM2,
DPP8, DPY19L4, DPY30, DRG1, DRG2, DSTYK, DTWD1, DTWD2, DTYMK, DUS2, DUS3L, DUS4L, DUSP11, DUT, DVL2, DYNC1LI1, DYNC2I1, DYNC2I2, DYNLT2B, ECE2, EDC4, EDRF1, EEFSEC, EFCAB10, EFCAB11,
EFCAB14, EFCAB7, EFHB, EFHC1, EID1, EID2, EID2B, EIF1, EIF2A, EIF2S1, EIF2S3, EIF3D, EIF3E, EIF3G, EIF3I, EIF3K, EIF3M, EIF4B, EIF4E2, EIPR1, ELK1, ELMOD2, ELOC, ELP3, ELP6,
EMC3, EMC7, EMD, ENDOV, ENTPD3-AS1, EOLA2, EPCIP-AS1, EPHX1, EPHX2, EPRS1, EPS15, ERAP1, ERCC5, ERCC6L2, EREG, ERGIC2, ERI1, ERI2, ERMN, ERO1B, ESCO1, ESR2, ETFDH, ETNK1, ETS1,
EXD2, EXD3, EXO1, EXO5, EXOC2, EXOC4, EXOC7, EXOSC1, EXOSC10, EXOSC8, EXOSC9, EYA3, F10, FAABTP, FADS1, FAF1, FAHD1, FAM114A2, FAM131A, FAM133B, FAM13A, FAM161B, FAM162A, FAM227B, FAM229B,
FAM24B, FAM24B-CUZD1, FAM3C, FAM76B, FAM91A1, FANCG, FANCL, FANCM, FANK1, FASTKD5, FAU, FAXDC2, FBF1, FBXL12, FBXO22, FBXO4, FBXO45, FBXO5, FBXO6, FBXW10B, FBXW8, FCF1, FCGR2A, FCHO2, FEM1C,
FEN1, FERMT3, FH, FIP1L1, FKBP14, FKBP5, FKTN, FLJ37035, FMC1, FNTA, FOXE3, FOXL2, FOXL2NB, FRA10AC1, FRG1, FRG1BP, FRS3, FTO, FTSJ3, FUCA1, FYRD1, FYTTD1, FZD2, G2E3, G3BP2,
G6PC3, GABPB1, GADD45B, GAK, GALNT11, GALNT4, GALNT6, GAPVD1, GARS1, GART, GATC, GATD3, GBA1, GBE1, GCAT, GCC1, GCC2, GDI2, GEMIN5, GEMIN7, GET1, GFER, GFM1, GFM2, GGA1,
GHRL, GIN1, GINS4, GLB1, GLCCI1, GLE1, GLO1, GMEB2, GNAL, GNPTAB, GOLGA2, GOLGA7, GOLGB1, GOLM2, GON4L, GON7, GOPC, GPATCH8, GPN3, GPR107, GPR21, GRWD1, GSPT1, GSTCD, GTF2A2,
GTF2B, GTF2H1, GTF3C3, GTF3C6, GTPBP10, GTPBP4, GTSF1, GUF1, GXYLT1, GYG1, GYS1, H2AC15, H2AZ2, H2BC21, H2BC5, H2BC8, HABP4, HACD3, HAGH, HARS1, HARS2, HAUS2, HAUS3, HAUS4, HAUS6,
HBBP1, HBZ, HCFC2, HCG11, HDDC2, HDIP1, HEATR5B, HECA, HELB, HELLS, HELZ, HEMK1, HERPUD2, HIF1A, HINT1, HINT3, HLCS, HMOX2, HNRNPA0, HNRNPLL, HNRNPM, HNRNPUL1, HNRNPUL2, HNRNPUL2-BSCL2, HOXB6,
HPF1, HPS5, HRC, HS3ST3B1, HSD17B11, HSD3B7, HSPA14, HSPB1, HTRA2, HUS1, HYCC1, IARS2, IBA57, IDE, IDH3B, IDH3G, IFI30, IFT140, IFT56, IK, IL10RB, IL13RA1, IL17RA, IL40, IL9R,
IMMT, INAFM1, ING4, INHA, INPP5K, INSIG2, INTS10, INTS12, INTS14, INTS5, INVS, IP6K2, IPO11, IRAG1-AS1, IRAK4, IRF3, ISCU, ISG20, ITGB3BP, IWS1, JADE1, JADE2, JMJD4, JPX, JRK,
JRKL, JUP, KANSL2, KAT5, KAT7, KATNAL1, KATNBL1, KBTBD4, KBTBD6, KCNK1, KCTD16, KCTD5, KDELR1, KDM1A, KDM3B, KDM5A, KDM5C, KHK, KIAA0319, KIAA1143, KIAA1328, KIAA1586, KIF11, KIF14, KIF15,
KIF18A, KIF9-AS1, KIFAP3, KLHDC1, KLHDC3, KLHL11, KLHL12, KLHL20, KLHL22, KLHL24, KLHL28, KLHL7, KNOP1, KPNB1, KRI1, KRR1, KRT8, KRTCAP2, LACTB2, LAGE3, LAMP1, LAMTOR3, LARP7, LAS1L, LATS1,
LBR, LCA5, LDHA, LENG9, LETMD1, LGALS8-AS1, LIAS, LIG4, LIMA1, LINC00471, LINC01465, LINC01547, LIX1L, LMBRD2, LNPK, LOC100127983, LOC100128164, LOC100128822, LOC100129794, LOC100129917, LOC100130581, LOC100131067, LOC100131193, LOC100132774, LOC100134713,
LOC100272228, LOC100286938, LOC100288432, LOC100289341, LOC100292680, LOC100294362, LOC100306951, LOC100499177, LOC100499484, LOC100505648, LOC100505687, LOC100505826, LOC100505894, LOC100506023, LOC100506083, LOC100506207, LOC100506668, LOC100506804, LOC100506844, LOC100507053, LOC100507240, LOC100507250, LOC100507377, LOC100507495, LOC100507501,
LOC144486, LOC147727, LOC148189, LOC152217, LOC254128, LOC283050, LOC283089, LOC285375, LOC340544, LOC399815, LOC401109, LOC643770, LOC644714, LOC645431, LOC645513, LOC652276, LOC728066, LOC728613, LOC729013, LOC729178, LOC730101, LOC81691, LONP1, LPXN, LRBA,
LRCH3, LRG1, LRGUK, LRIG2, LRP10, LRP11, LRRC40, LRRC57, LRRC61, LRWD1, LSG1, LSM11, LTA4H, LTAP1, LTN1, LTV1, LUC7L, LUC7L3, LURAP1, LURAP1L, LYRM2, LYRM7, LYSMD3, LZTR1, LZTS2,
MAD2L1, MAN1B1, MANBA, MANBAL, MAP2K2, MAP2K5, MAP3K7, MAP4, MAP4K4, MAP4K5, MAP7, MAPK6, MARCHF6, MARF1, MARS1, MBD1, MBIP, MBTPS2, MC1R, MCCC2, MCIDAS, MCM3, MCM6, MCOLN1, MCRS1,
MCU, MDM4, MDP1, ME1, MED15, MED18, MED21, MED23, MED4, MEST, METAP2, METTL13, METTL15, METTL25, METTL2B, METTL3, METTL4, METTL9, MFAP1, MFAP3, MFSD1, MGAT5B, MIEF2, MIR1181, MIR1238,
MIR1292, MIR145, MIR1470, MIR1539, MIR1915HG, MIR195, MIR3184, MIR3190, MIR3191, MIR3655, MIR3668, MIR423, MIR4505, MIR4519, MIR4670, MIR4701, MIR4707, MIR4710, MIR4741, MIR484, MIR611, MIR632, MIR648, MIR939, MIRLET7I,
MIS18A, MISO1, MKKS, MLF2, MMAA, MMACHC, MMADHC, MMGT1, MMUT, MNAT1, MOB3B, MPLKIP, MPPE1, MRE11, MRI1, MRM1, MRM2, MRPL1, MRPL15, MRPL22, MRPL3, MRPL30, MRPL32, MRPL38, MRPL42,
MRPL44, MRPL48, MRPL49, MRPL51, MRPL52, MRPL57, MRPL58, MRPL9, MRPS11, MRPS15, MRPS16, MRPS17, MRPS21, MRPS23, MRPS27, MRPS31, MRPS5, MRS2, MS4A3, MSANTD2, MSI2, MT2A, MTERF1, MTERF4, MTF2,
MTIF2, MTMR10, MTMR2, MTMR6, MTMR9, MTR, MTRES1, MUC20, MUL1, MUS81, MUTYH, MXI1, MYCBP, MYL12B, MYL4, MYLK-AS1, MYO9A, MZT2A, N4BP2L2, NABP1, NABP2, NAE1, NAF1, NAMPT, NASP,
NCAPG2, NCAPH, NCBP2, NCEH1, NCK1, NCKAP1L, NCOA3, NCOA4, NCOA5, NCR1, NDC80, NDE1, NDUFA12, NDUFA2, NDUFA3, NDUFAB1, NDUFAF1, NDUFAF4, NDUFAF5, NDUFAF7, NDUFB6, NDUFB7, NDUFB9, NDUFS3, NDUFV3,
NECAP2, NEU4, NFKBIL1, NFRKB, NFXL1, NFYC, NIF3L1, NIP7, NIPBL, NKAP, NKAPD1, NKAPP1, NKG7, NKTR, NMD3, NME1, NME1-NME2, NME7, NMNAT1, NMRAL1, NMT1, NNT, NOA1, NOB1, NOC4L,
NOL11, NOL12, NOL6, NOP10, NOP2, NOSIP, NPAS4, NPAT, NPLOC4, NPM3, NPRL3, NPTN, NR0B2, NR2C1, NRDE2, NRIP3, NSA2, NSFL1C, NSL1, NSMCE1, NSUN6, NTAN1, NUBP1, NUBP2, NUBPL,
NUDC, NUDCD2, NUDCD3, NUDT1, NUDT13, NUDT2, NUDT21, NUDT5, NUF2, NUP107, NUP133, NUP153, NUP43, NUP58, NUSAP1, NUTF2, NVL, OCEL1, OCIAD1, ODAD4, OGDH, OGFOD1, OIP5, OPA1, ORC1,
ORC3, ORC5, OSBPL7, OSGEP, OTUD3, OTUD4, OTUD5, OTUD6B, OTUD7B, OXCT1, OXLD1, P2RY11, P4HA1, P4HA2, PA2G4, PABIR1, PABIR2, PAFAH1B2, PALB2, PANX1, PAPOLA, PAPSS1, PARK7, PARL, PAXBP1,
PAXBP1-AS1, PBK, PCDH10, PCED1A, PCGF5, PCID2, PCK2, PCMT1, PCMTD1, PCMTD2, PCNX4, PCP4, PCYT1A, PDCD11, PDCD4, PDCD6, PDCD6IP, PDCL3, PDE4A, PDE7A, PDE8A, PDIA4, PDS5A, PDXDC1, PELI1,
PEX12, PEX3, PEX39, PFDN1, PFDN5, PFN2, PGAM2, PGBD2, PGBD4, PGLS, PGS1, PHACTR4, PHAF1, PHB1, PHTF1, PI4K2B, PIGG, PIGL, PIGN, PIGO, PIGU, PIH1D1, PIK3CA, PIK3CG, PKD1L2,
PKD2L2, PKIB, PKN2, PLA2G12A, PLAAT4, PLAUR, PLD3, PLEKHA8, PLEKHG3, PLEKHM3, PLK1, PLOD3, PLS1, PMM2, PMPCB, PMS2, PNISR, PNLDC1, POGK, POLA2, POLB, POLE2, POLE4, POLK, POLM,
POLQ, POLR1F, POLR1H, POLR2C, POLR2D, POLR2E, POLR2H, POLR2K, POLR3GL, POM121C, POR, POT1, PPARGC1B, PPIC, PPID, PPIH, PPIL3, PPM1L, PPME1, PPP1R12B, PPP1R3C, PPP2R1B, PPP6C, PPT1, PPWD1,
PQBP1, PRC1, PRCC, PRCP, PRDX5, PRECSIT, PREX1, PRKAG1, PRKRIP1, PRORSD1P, PROS1, PROSER3, PRP4K, PRPF31, PRPF38A, PRPF4, PRRC2C, PRUNE1, PRXL2C, PSD, PSMA2, PSMA3-AS1, PSMA4, PSMA5, PSMA6,
PSMB1, PSMB4, PSMB7, PSMC1, PSMC4, PSMD3, PSMD7, PSMD9, PSME3, PSMG1, PSMG3, PSMG3-AS1, PTCD2, PTGR2, PTPN9, PTS, PWP1, PYCR2, PYGL, QARS, RAB11FIP1, RAB18, RAB33B, RAB3A, RAB4B,
RAB4B-EGLN2, RAB5A, RAB8A, RABGAP1L, RABGEF1, RABL3, RACGAP1, RACK1, RAD51, RAD51AP2, RAD51C, RAD9B, RALBP1, RALGAPB, RAMAC, RANBP2, RAP2A, RAP2B, RAPGEF6, RASA1, RASGEF1B, RBBP8, RBM18, RBM19, RBM26-AS1,
RBM34, RBM39, RBM41, RBM43, RBM45, RBM6, RBM7, RBPJL, RCHY1, RCN2, RCOR3, RDX, RECQL5, REEP3, REL, REX1BD, REXO4, RFC1, RFESD, RFK, RFXAP, RGS14, RGS2, RGS5, RHAG,
RHBDD1, RHOV, RIDA, RILP, RILPL2, RIMOC1, RINT1, RIT1, RLF, RMND1, RMRP, RNASET2, RNF11, RNF125, RNF141, RNF149, RNF166, RNF168, RNF182, RNF19B, RNF216, RNF216P1, RNF34, RNF39, RNF41,
RNF43, RNF44, RNF6, RNF7, RNMT, RO60, ROCK1P1, RPA2, RPGR, RPGRIP1L, RPIA, RPL14, RPL18, RPL26, RPL39, RPL5, RPL7, RPL9, RPN1, RPP14, RPP38-DT, RPP40, RPPH1, RPRD1A, RPS11,
RPS13, RPS15, RPS16, RPS2, RPS26, RPS27, RPS29, RPS6, RPS6KB1, RPS6KB2, RPS6KC1, RPSA, RPUSD2, RPUSD3, RRM1, RRP15, RSBN1L, RSF1, RSL1D1, RSL24D1, RSRC1, RSU1, RUBCN, RUFY2, RUNX1,
RUSC2, RWDD1, S100A1, S100A13, S100Z, SAAL1, SAMHD1, SAMSN1, SAP18, SAP30, SAP30BP, SAR1B, SARAF, SASS6, SAT1, SAYSD1, SCAMP1, SCAND2P, SCAP, SCARNA2, SCFD2, SCG3, SCG5, SCMH1, SCNM1,
SCRN2, SCRN3, SDAD1, SDE2, SDF2, SDHA, SDHAF1, SDHAF2, SDHAF4, SDHAP3, SEC13, SEC22B, SEC23IP, SEC62, SECISBP2L, SEMA3C, SENP5, SEPSECS, SEPTIN2, SEPTIN7, SERBP1, SERINC1, SERPINB9, SETDB1, SETDB2,
SF3B1, SF3B5, SF3B6, SGF29, SGSM3, SH3BGR, SH3GL1, SIK2, SIKE1, SIN3A, SIPA1L3, SIRT1, SIRT2, SIRT5, SIVA1, SIX1, SKA3, SKIC3, SKIC8, SKIDA1, SLC10A7, SLC11A2, SLC22A14, SLC25A13, SLC25A24,
SLC25A32, SLC25A36, SLC25A3P1, SLC25A40, SLC25A44, SLC26A2, SLC27A5, SLC2A4RG, SLC30A5, SLC30A6, SLC33A1, SLC35A2, SLC35A3, SLC35A4, SLC35D1, SLC35E3, SLC35F5, SLC36A1, SLC37A4, SLC39A11, SLC39A13, SLC39A2, SLC39A3, SLC39A9, SLC60A2,
SLC6A15, SLC7A6, SLC9B1, SLF1, SLF2, SLX9, SMAD5, SMARCAD1, SMARCC1, SMCHD1, SMCO1, SMG5, SMG8, SMIM12, SMYD5, SNAPC1, SNAPC3, SNAPC5, SNORA16B, SNORA24, SNORA5C, SNORA61, SNORA62, SNORA64, SNORA70,
SNORD12B, SNORD15B, SNORD21, SNORD31, SNORD33, SNORD35B, SNORD38A, SNORD43, SNORD47, SNORD55, SNORD72, SNRNP200, SNRNP27, SNRNP35, SNRPA, SNRPA1, SNRPD1, SNRPE, SNRPF, SNRPG, SNX14, SNX3, SOCS4, SOCS5, SOS2,
SPAG8, SPAST, SPC24, SPEF1, SPG11, SPHK2, SPIDR, SPMIP8, SPNS1, SPRING1, SPRY1, SPRYD3, SPRYD7, SPTY2D1, SQLE, SREK1IP1, SRP72, SRP9, SRSF1, SRSF11, SS18L2, ST20, ST6GALNAC1, ST7-AS1, STAG1,
STAG2, STARD3, STARD3NL, STEAP1B, STIL, STK4, STOML2, STRADA, STX16, STX16-NPEPL1, STX4, SUGT1, SUMF1, SUMF2, SUPT6H, SUPV3L1, SURF4, SWI5, SYAP1, SYCE2, SYCP2L, SYNCRIP, SYNJ1, SYNRG, TAF12,
TAF1B, TAF5, TAGLN2, TASOR, TASP1, TATDN1, TATDN3, TBC1D13, TBC1D15, TBC1D19, TBC1D22A, TBC1D25, TBC1D31, TBC1D7, TBCE, TBK1, TBP, TCAIM, TCAP, TCEA1, TCTN1, TDP1, TDP2, TDRD3, TEAD4,
TEFM, TEKT4P2, TENT2, TEX9, TFAM, TFIP11, TFPT, THADA, THAP1, THAP11, THAP2, THAP5, THAP6, THAP9, THNSL1, THSD1P1, TIGD7, TIMM13, TIMM29, TIMM44, TINF2, TK1, TLCD1, TM2D3, TM7SF3,
TM9SF2, TMA16, TMBIM6, TMC3, TMC4, TMED2, TMEM101, TMEM11, TMEM128, TMEM135, TMEM139, TMEM140, TMEM143, TMEM14EP, TMEM167B, TMEM175, TMEM179B, TMEM185B, TMEM222, TMEM250, TMEM258, TMEM263, TMEM273, TMEM33, TMEM39A,
TMEM41B, TMEM50A, TMEM53, TMEM59, TMEM60, TMEM62, TMEM79, TMOD4, TMPRSS11F, TMSB4X, TMX1, TMX4, TNFRSF21, TNFSF9, TNPO1, TOB2P1, TOMM20, TOMM34, TOP3A, TOP6BL, TOPORS, TOR1A, TPH2, TPK1, TPRKB,
TPT1, TPTEP1, TRA2A, TRAM1, TRAM2, TRAPPC12, TRAPPC4, TRIAP1, TRIM24, TRIM32, TRIM4, TRIM5, TRIM56, TRIM58, TRIM59, TRIM65, TRIP11, TRIP4, TRIP6, TRMO, TRMT1, TRMT10C, TRMT11, TRMT13, TRMT6,
TRMT61B, TRNAU1AP, TRNT1, TRPM7, TSG101, TSLIG3A, TSLIG3B, TSN, TSPAN12, TSPAN17, TSPAN4, TTC19, TTC39A, TTC4, TTLL4, TUBA1B, TUBE1, TUBGCP3, TUBGCP6, TUT1, TXLNG, TXNDC2, TXNL4A, TYW3, U2AF1,
U2SURP, UBA52, UBAC2, UBAP2L, UBB, UBC, UBE2B, UBE2D4, UBE2G2, UBE2L6, UBE2V1, UBE2V2, UBE2Z, UBE4A, UBFD1, UBN2, UBOX5, UBR1, UBR7, UBXN11, UBXN8, UCA1, UCHL3, UCHL5, UCKL1,
UEVLD, UFSP2, UGDH, UGGT1, ULK4, UNC5B, UNK, UPF3A, UQCRH, URGCP, UROD, USP10, USP14, USP18, USP30, USP39, USP4, USP48, USP51, USP8, UTP14A, UTP15, UTP18, UTP20, UTP23,
UTP25, UVRAG, UXS1, VAC14, VAPB, VASP, VCPIP1, VDAC3, VMA21, VPS13B, VPS16, VPS25, VPS26A, VPS29, VPS33A, VPS35L, VPS36, VPS45, VPS4A, VPS4B, VPS51, VPS54, VTA1, VTI1A, VTI1B,
VTRNA1-2, VWA8, WARS2, WASHC2C, WASHC4, WDCP, WDFY2, WDHD1, WDR11, WDR20, WDR31, WDR33, WDR36, WDR43, WDR45, WDR45B, WDR48, WDR55, WDR59, WDR5B, WDR7, WDR83OS, WDTC1, WWC2, XKR9,
XPO1, XRCC2, XRN1, YAE1, YEATS2, YIPF2, YIPF5, YLPM1, YPEL5, YTHDC1, YTHDF3, YWHAG, ZBED5, ZBED8, ZBTB17, ZBTB35, ZC2HC1C, ZC3H10, ZC3H13, ZC3H15, ZC3H6, ZC3HC1, ZCCHC4, ZCCHC7, ZCCHC9,
ZDHHC16, ZDHHC6, ZER1, ZFAND5, ZFAND6, ZFP36, ZFP62, ZFYVE1, ZFYVE16, ZFYVE9, ZGRF1, ZKSCAN3, ZKSCAN8, ZMPSTE24, ZMYND8, ZNF10, ZNF140, ZNF174, ZNF184, ZNF197, ZNF2, ZNF205, ZNF207, ZNF212, ZNF219,
ZNF254, ZNF260, ZNF268, ZNF280C, ZNF30, ZNF33B, ZNF343, ZNF346, ZNF391, ZNF394, ZNF398, ZNF408, ZNF41, ZNF425, ZNF436, ZNF438, ZNF440, ZNF451, ZNF490, ZNF517, ZNF575, ZNF576, ZNF579, ZNF589, ZNF611,
ZNF627, ZNF653, ZNF688, ZNF696, ZNF701, ZNF75A, ZNF76, ZNF770, ZNF774, ZNF782, ZNF785, ZNF791, ZNF800, ZNF83, ZNF84, ZNHIT1, ZNHIT6, ZNRF2, ZSCAN12, ZSCAN25, ZSCAN26, ZSCAN32, ZSCAN9, ZSWIM3, ZSWIM7
